nuclear lamina
Macaca mulatta, Gene Ontology annotations

The fibrous, electron-dense layer lying on the nucleoplasmic side of the inner membrane of a cell nucleus, composed of lamin filaments. The polypeptides of the lamina are thought to be concerned in the dissolution of the nuclear envelope and its re-formation during mitosis. The lamina is composed of lamin A and lamin C filaments cross-linked into an orthogonal lattice, which is attached via lamin B to the inner nuclear membrane through interactions with a lamin B receptor, an IFAP, in the membrane.

Identifier: GO:0005652
Parent terms: is a cellular anatomical structure; part of nuclear envelope; part of nuclear periphery
Child terms with annotated genes: lamin filament (5)
Aspect: cellular component
Evidence codes: IBA biological aspect of ancestor; IEA electronic annotation

Genes annotated directly (4):
- LBR (lamin B receptor): is active in, IEA
- LMNA (lamin A/C): is active in, IBA; IEA | located in, IEA
- LMNB2 (lamin B2): is active in, IBA | located in, IEA
- LMNB1 (lamin B1): located in, IEA | is active in, IBA; IEA

Genes annotated directly: located in, IEA (5):
- SUV39H1 (SUV39H1 histone lysine methyltransferase)
- FAM111B (FAM111 trypsin like peptidase B)
- RNF220 (ring finger protein 220)
- PCNA (proliferating cell nuclear antigen)
- HLCS (holocarboxylase synthetase)

Further genes annotated to more specific terms (3):
EIF6, LMNTD2, NARF
